Organism: Homo sapiens
Source: Alliance of Genome Resources disease annotations
Evidence codes: IAGP association of genotype and phenotype

Associated genes (1):
- MEIOB (meiosis specific with OB-fold): implicated, IAGP

Disease: spermatogenic failure 22
A spermatogenic failure that is characterized by autosomal recessive inheritance of spermatocyte maturation arrest resulting in azoospermia that has material basis in mutation in the MEIOB gene on chromosome 16p13.
Identifier: DOID:0070177
Synonyms: SPGF22
Parent terms: is a autosomal recessive disease; is a spermatogenic failure; is a azoospermia
